# lycopene catabolic process

Organism: Homo sapiens
Source: Gene Ontology annotations
Aspect: biological process
Evidence codes: ISS sequence or structural similarity

The chemical reactions and pathways resulting in the breakdown of lycopene.

Genes annotated directly (1):
- BCO2 (beta-carotene oxygenase 2): involved in, ISS

Identifier: GO:1901176
Synonyms: lycopene breakdown; lycopene catabolism; lycopene degradation
Parent terms: is a carotene catabolic process
